# Increased circulating interleukin 10 concentration

Organism: Homo sapiens
Source: Human Phenotype Ontology gene annotations

An elevation of the concentration of interleukin 10 in the blood circulation.

Genes with this phenotype in their diseases (6):
- CASP10 (caspase 10): Autoimmune lymphoproliferative syndrome (ORPHA:3261, frequent)
- CBLB (Cbl proto-oncogene B): autoimmune disease, multisystem, infantile-onset, 3 (OMIM:620430, 3/3)
- FADD (Fas associated via death domain): FADD-related immunodeficiency (OMIM:613759, 1/1)
- FAS (Fas cell surface death receptor): Autoimmune lymphoproliferative syndrome (ORPHA:3261, frequent)
- FASLG (Fas ligand): Autoimmune lymphoproliferative syndrome (ORPHA:3261, frequent)
- PSMB9 (proteasome 20S subunit beta 9): proteasome-associated autoinflammatory syndrome 6 (OMIM:620796, 1/2)

Identifier: HP:0033199
Synonyms: Increased serum interleukin 10
Parent terms: is a Abnormal circulating interleukin 10 concentration
